Organism: Danio rerio
Source: Gene Ontology annotations
Aspect: molecular function
Evidence codes: IBA biological aspect of ancestor; IEA electronic annotation; ISS sequence or structural similarity

Genes annotated directly (5):
- clstn3 (calsyntenin 3): enables, ISS
- nlgn2a (neuroligin 2a): enables, IEA
- nlgn3a (neuroligin 3a): enables, IEA; IBA
- nlgn3b (neuroligin 3b): enables, IEA; IBA
- nlgn4xa (neuroligin 4 X-linked a): enables, IEA

Genes annotated directly: enables, IBA (6):
sytl5, sytl2a, sytl2b, sytl1, sytl3, si:ch211-266g18.6

GO term: neurexin family protein binding
Binding to a neurexin, a synaptic cell surface protein related to latrotoxin receptor, laminin and agrin. Neurexins act as cell recognition molecules at nerve terminals.
Identifier: GO:0042043
Parent terms: is a signaling receptor binding
